# nitrite reductase activity

Organism: Gallus gallus
Source: Gene Ontology annotations
Aspect: molecular function
Evidence codes: IBA biological aspect of ancestor; IEA electronic annotation; ISS sequence or structural similarity

Catalysis of the reaction: nitrite + acceptor = product(s) of nitrate reduction + reduced acceptor.

Genes annotated directly (3):
- SUOX (sulfite oxidase): enables, IEA; ISS
- MB (myoglobin): enables, ISS; IBA; IEA
- MTARC1 (mitochondrial amidoxime reducing component 1): enables, IEA

Further genes annotated to more specific terms (1):
CBS

Identifier: GO:0098809
Parent terms: is a oxidoreductase activity, acting on other nitrogenous compounds as donors
Child terms with annotated genes: nitrite reductase (NO-forming) activity (1)
